GO term: malate metabolic process
Species: Macaca mulatta
Database: Gene Ontology annotations
Description: The chemical reactions and pathways involving malate, the anion of hydroxybutanedioic acid, a chiral hydroxydicarboxylic acid. The (+) enantiomer is an important intermediate in metabolism as a component of both the TCA cycle and the glyoxylate cycle.
Identifier: GO:0006108
Synonyms: malate metabolism
Parent terms: is a dicarboxylic acid metabolic process
Aspect: biological process
Evidence codes: IBA biological aspect of ancestor; IEA electronic annotation

Genes annotated directly (4):
- D2HGDH (D-2-hydroxyglutarate dehydrogenase): involved in, IBA; IEA
- FH (fumarate hydratase): involved in, IBA; IEA
- MDH1 (malate dehydrogenase 1): involved in, IBA; IEA
- MDH1B (malate dehydrogenase 1B): involved in, IEA; IBA

Genes annotated directly: involved in, IEA (5):
MDH2, ME1, ME3, SUCLA2, SUCLG1
